negative regulation of defense response to virus by host
Bos taurus, Gene Ontology annotations

Any host process that results in the inhibition of antiviral immune response mechanisms, thereby facilitating viral replication. The host is defined as the larger of the organisms involved in a symbiotic interaction.

Identifier: GO:0050689
Synonyms: down regulation of antiviral response by host; down-regulation of antiviral response by host; downregulation of antiviral response by host; negative regulation by host of antiviral response; negative regulation of antiviral response by host
Parent terms: is a negative regulation of defense response to virus; is a regulation of defense response to virus by host
Aspect: biological process
Evidence codes: IEA electronic annotation; ISS sequence or structural similarity

Genes annotated directly (2):
- MUL1 (mitochondrial E3 ubiquitin protein ligase 1): involved in, IEA
- TARBP2 (TARBP2 subunit of RISC loading complex): involved in, IEA; ISS
